Organism: Mus musculus
Source: Gene Ontology annotations
Aspect: biological process
Evidence codes: IBA biological aspect of ancestor; IDA direct assay; IEA electronic annotation; ISO sequence orthology

Genes annotated directly (2):
- Mars2 (methionine-tRNA synthetase 2 (mitochondrial)): involved in, IEA; IBA; ISO
- Mars1 (methionine-tRNA synthetase 1): acts upstream of or within, ISO | involved in, IDA PMID:12060739; IEA; IBA; ISO

GO term: methionyl-tRNA aminoacylation
The process of coupling methionine to methionyl-tRNA, catalyzed by methionyl-tRNA synthetase. The methionyl-tRNA synthetase is a class-I synthetase. The activated amino acid is transferred to the 2'-OH group of a methionine-accetping tRNA. The 2'-O-aminoacyl-tRNA will ultimately migrate to the 3' position via transesterification.
Identifier: GO:0006431
Parent terms: is a tRNA aminoacylation for protein translation
